# ZNF592 (zinc finger protein 592)

Organism: Homo sapiens
Source: DoRothEA
Confidence scale: A (highest, curated) to E (lowest, predicted from motifs or co-expression)

Confidence C, positive mode of regulation (14):
LRRC41, FTSJ3, PRPF8, PCIF1, BCL9L, PREX1, PHF8, WIPF2, STRIP1, AHDC1, ZNF646, FBXL18, SART3, VPS26C
